Organism: Homo sapiens
Source: DisGeNET, all sources
Class: Anatomical Abnormality

Score 0.1 to 0.3 (13):
COL1A1 COL5A1 COL5A2 ECM1 NEK1 NGF NTRK1 SETBP1 TCTN3 MBTPS2 PERP TRPV3 KLLN

Disease: Abnormality of the gingiva
UMLS: C4021816
